# TDR77593

Organism: Homo sapiens
Source: DGIdb

Targets (4):
- ADAMTSL4-AS1 (ADAMTSL4 antisense RNA 1): DTC
- EHMT2 (euchromatic histone lysine methyltransferase 2): DTC
- GMNN (geminin DNA replication inhibitor): DTC
- MAPT (microtubule associated protein tau): DTC
